ZIM2 (zinc finger imprinted 2)
Homo sapiens, ChEA3, Enrichr query co-occurrence library

Content: the 300 genes that most often appear with the factor in gene lists submitted for enrichment analysis

Co-occurring genes (299):
PEG3, KCNMB3, FGFR1, CACNA1A, HYDIN, PTPRN2, CADPS2, MYT1L, PCDHGA5, SLC6A2, DLGAP2, PTP4A3, NRXN2, NAV2, DLEC1, COLEC11, FZD9, CSMD1, ANK3, CDH19, NCOA3, TSHZ3, ANK1, ZNF208, SYNE1,
NRCAM, DCC, CREB5, LGALS12, LRP1B, SLITRK2, NRXN3, DHX8, RYR1, ZBTB16, TRPM2, EGR1, PAK6, NRXN1, PRDM16, RELN, MYO16, ANK2, NRG1, CNTN5, OPCML, DPP10, FMN2, CHD6, NLGN1,
LPAR1, GABRB3, RBFOX1, GRIN2A, CTNNA2, CPAMD8, PCDHB16, TENM2, NTRK2, RIMS1, ESRRG, KCNH1, PTPRT, HECA, FAM135B, ATP2B4, PTPRD, DPP6, TMEM132D, GABRA5, SORBS2, ADARB2, TNR, GRIK5, COL3A1,
CXCL10, TENM4, C1QTNF1, MYOM2, XK, DNAH9, DNAH10, BRINP3, CDH13, NTM, PLAGL1, PITRM1, COL22A1, SOAT2, PCDHGA3, SEMA5A, DDR2, CELF2, GNAS, SHANK2, DMD, EPAS1, TFCP2L1, HDAC4, TTN,
COL5A1, SDK1, UNC13C, MEG3, KALRN, SGK3, CYP21A2, PCLO, CNTNAP2, HOOK2, MTUS1, NFIX, GAS7, DLK1, DIP2C, PACRG, PAEP, ZNF536, AURKB, TMEM132B, HHAT, AGBL4, PXDN, RIMBP2, TRHDE,
OLFM1, DCLK1, BRINP1, MYO18B, PCDH15, PLXNC1, ADCY1, TDRD9, RYR2, ZFPM2, CPNE1, RUNX1T1, MAPK10, UCHL1, CACNA1C, SOX5, MPP2, FAT1, ABCA13, HECW1, PDZRN4, ATRNL1, CNTNAP5, ZNF257, NCKAP5,
DRC11, DDX11, SLIT1, CDH12, DSCAM, QPCT, PRUNE2, METAP2, ASTN1, NBEA, CNTNAP4, RORA, CTNNA3, ADGRV1, KCNMA1, SLC7A8, CELSR1, ZBTB20, ROBO2, TCF7L2, ZNF667, MIMT1, ERBB4, NR4A2, PITX2,
SNRPN, NTRK3, AKAP12, NAV3, EBF1, SCIN, ADGRB3, SPHKAP, FRMD4A, TINAGL1, CALN1, DPYSL2, HCN1, CSMD3, TNXB, ZNF385D, NLRP4, GPR158, PIGU, TMEM132C, USP29, MUC5B, TPTE, ZFHX3, SLC9A3,
SLC44A4, NEURL1, FANCA, CACNA1B, DST, FN1, TNS1, ZEB2, GRIK3, CXXC1, LMO3, ABCC8, MCF2L, NCAM1, ESR1, CNTN1, ABLIM3, PDE4DIP, AUTS2, PCDH7, TGFBR3, RNF17, ZNF560, LRIG1, PDPK1,
SYNE2, VAV3, CAMTA1, FILIP1, ANKS1B, GRIA1, OBSCN, FOS, CACNA2D3, EDNRB, CDH18, DTNA, MME, PLXNA4, AFF3, NMNAT2, SERPINB8, KCNQ2, DAB1, MAGI2, TMTC1, POLR1G, PKN1, JPH3, AMPH,
ELMO1, EBF2, ROBO1, CBFA2T3, EFNA2, VPS13D, MTUS2, FOXP2, TENM1, SORL1, PPFIA2, NPAS3, PDE4D, MEF2C, KCNJ6, ZNF804A, CSMD2, EYA1, USH2A, PLCB1, RAPGEF4, NTNG2, LOXL2, CUX2, DGKI,
ITPR2, SOX6, PDE2A, COL12A1, CTNND2, PPP2R2B, ARFGEF3, PLPPR3, PRKCB, NPHP4, COL5A2, KIF26B, GALNT13, PSMA7, MED12L, FSTL5, ADGRD1, PIWIL1, CLSTN2, RASGRF1, MAPT, SNX29, TIAM1, SETBP1
